ATF5 (activating transcription factor 5)
Homo sapiens, ChEA3 tissue library, ovary

Content: genes co-expressed with the factor in samples of this tissue

Co-expressed genes (300):
SERPIND1, SLC43A1, ALB, NR1H4, INHBE, PI4KA, HIGD1AP11, KIR2DS1, CCL26, KIR2DL5A, APOH, ISX, VN1R48P, DEFA8P, CLCA1, SPINK1, FGL1, DEFA9P, CRKL, APOL5, PI4KAP2, ITIH3, SNAP29, PCK2, C8G,
TFR2, ACOX2, SLC25A47, FGA, AGT, VTN, AGXT, GC, ORM1, RP5-1155K23.4, C8A, SLC38A3, ITIH2, FGG, APOA2, SERPINC1, ITIH1, ITIH4, ALDH4A1, MAT1A, HSD17B6, SERPINF2, ALDOB, SERPINA6, SLC6A1,
APOB, F2, FTCD, A1BG, KNG1, CYP8B1, HPX, HSD17B2, SERPINA4, GLYCTK, CYP2E1, AHSG, RP11-643A5.1, ADH1A, GAS2L1P1, AMBP, ABCC6, APOA5, RBP4, SULT2A1, HIC2, CYP2C8, TFF1, ASGR2, ADH1C,
CYP27A1, APOC3, TF, TTR, ZNF74, A1CF, F10, HGFAC, C8B, UGT1A1, FURIN, SLC13A5, UGT2B4, CYP4F2, PROC, GPT, SERPINA1, HAAO, BHMT, CLEC4G, CYP2A6, TOX3, APOA1, APCS, CYP4A11,
SERPINA3, ARG1, SLC2A2, LDHD, IL4, ASGR1, HPR, GCGR, SLC27A5, CDHR5, C2orf72, PGLYRP2, HPD, ORM2, ADH1B, HABP2, TST, F9, RP11-162P23.2, MASP2, MBL2, HNF4A, RP5-966M1.6, SARDH, TFF2,
TAT, MLXIPL, FGB, APOC1, APOC2, SERPINA11, SERPINA7, ADH4, LBP, NPC1L1, CD5L, STARD10, PLG, G6PC1, C4BPA, GDF2, PON1, CFHR3, TMPRSS6, SLC22A7, UGT1A4, UGT1A3, RXRA, CYP2C9, APOC4-APOC2,
F12, APOF, LRP5, IGFALS, HAGH, MYO18B, DBH, UPB1, APOE, CCPG1, HAMP, MAGEA2, FOXA3, SLCO1B1, ANGPTL6, GSTA2, ALDH1A1, CEBPA, PAH, KHK, CBX4, SHBG, AZGP1, ACSM2A, PRSS2,
GLS2, PRODH2, HNF1A, GPLD1, BHMT2, FABP1, S100P, HAO1, REEP6, AGMAT, LCAT, KLHL22, ASPDH, PON3, ADH6, HJV, KLKB1, SLC22A1, C5, FOXA2, RNF128, ALDH1L1, HYAL1, TCEA1P3, LECT2,
AMN, SLC9A3, APOC1P1, AL135787.1, TMEM176B, ALDH2, FMO3, INHBC, ENPP7P3, LIPC, SLC10A1, LZTR1, C3P1, ACADS, ANGPTL3, INS-IGF2, CHRNA4, MID1IP1, OIT3, MASP1, CPN1, USP44, MST1P2, CYP1A2, CFHR5,
RAB43, RBP5, C9, SLC7A2, CYP3A4, CFHR2, PZP, HSPA8P13, RP13-1032I1.10, BAAT, C6, PCK1, GPC3, ABAT, SLC30A10, SLC28A1, DPYS, CFHR1, CETP, GLTPD2, F7, SLC16A13, CYP2D6, ABCG8, HRG,
KARS1P2, MTND4P20, ARHGEF10L, RDH16, CFHR4, F11, TM4SF5, PLA2G12B, FCN2, GPD1, HSD17B13, CRP, ADAMTS13, MOGAT2, ANG, PKLR, SCAND3, PCYT2, LRRC3, CPB2, ASL, HMGB3P31, PC, NR1I3, AFM,
RP11-489M13.3, KRT17P8, CIDEB, SLC38A4, SORD, RP4-608O15.3, GDF7, DNASE1L3, TTPA, AC142525.1, ARSL, LRG1, SEPHS2, CYB5A, OTC, TTC38, ACOT2, FCGR2A, KANK1, TMEM140, ADCY9, TSPAN8, ATP2B2, TMEM176A, SHC2
